# visceral heterotaxy 10

Organism: Homo sapiens
Source: Alliance of Genome Resources disease annotations
Evidence codes: IAGP association of genotype and phenotype

A visceral heterotaxy that is characterized by a failure to generate normal left-right visceral asymmetry during embryogenesis, which can result in heterotaxy syndrome or situs inversus totalis and that has material basis in homozygous mutation in the CFAP52 gene on chromosome 17p13.

Associated genes (1):
- CFAP52 (cilia and flagella associated protein 52): implicated, IAGP

Identifier: DOID:0051024
Synonyms: autosomal visceral heterotaxy 10 with male infertility; HTX10; Visceral Heterotaxy 10, Autosomal
Parent terms: is a autosomal recessive disease; is a male infertility; is a Visceroatrial Heterotaxy, Autosomal Recessive
